MAP3K5 (Homo sapiens): relations recorded in MSigDB transcription factor motif sets

MAP3K5 has its expression controlled by EGR4; EN1; LEF1; MYOD1; PAX5; PITX2; REPIN1; TCF3; TFAP4; ZEB1.